# BIOCARTA_BARD1_PATHWAY

Organism: Rattus norvegicus
Source: MSigDB C2, Enrichment Map gene sets
Note: members projected from human orthologs

Genes (5):
- Bard1 (BRCA1 associated RING domain 1)
- Brca1 (BRCA1, DNA repair associated)
- Fancc (FA complementation group C)
- Fancd2 (FA complementation group D2)
- Fancg (FA complementation group G)
